Gene list: P04296
Species: Homo sapiens
Database: Harmonizome dataset Virus MINT Protein-Viral Protein Interactions
Description: viral protein derived from Human herpesvirus 1 (strain 17) (Virus MINT)
Set type: viral protein
Association: protein-viral protein associations from curated protein interaction studies
Measurement: association by literature curation

Genes (45):
ADNP BLM BRCA1 BTAF1 CHD3 DDX42 DEK EMD GTF2I HDAC2 IMPDH2 LMNA MCM2 MRE11 MSH2 MSH3 MSH6 NAP1L1 PARP1 PCNA POLR1A PPP1CA PRKDC PRPF19 RAD50
RBBP4 RCOR1 RUVBL1 SF3B1 SF3B3 SMARCA1 SMARCA4 SMARCA5 SMARCC1 SMARCC2 SMARCD1 SMARCE1 SMC1A SUPT16H SYNCRIP USP7 WRN XRCC4 XRCC5 XRCC6
